# Sox11 (SRY (sex determining region Y)-box 11)

Organism: Mus musculus
Source: TFLink, small-scale evidence

Targets (3):
- Gdf5 (growth differentiation factor 5): inferred by curator [TRRUST]; PMID 23356643, 29087512
- Tank (TRAF family member-associated Nf-kappa B activator): inferred by curator [TRRUST]; PMID 29087512, 23201825
- Wnt4 (WNT family member 4): inferred by curator [TRRUST]; PMID 22465478, 29087512
